STAT3LOW ABC DLBCL SUBGROUP
Homo sapiens, SignatureDB (Staudt laboratory)

Genes (4):
- BCL2
- BCLAF1
- DGKA
- TNK2
